Disease: ovarian disease
Species: Xenopus laevis
Database: Alliance of Genome Resources disease annotations
Description: A female reproductive system disease that is located in the ovary.
Identifier: DOID:1100
Synonyms: ovarian diseases
Parent terms: is a gonadal disease; is a Adnexal Diseases
Child terms with annotated genes: leukoencephalopathy with vanishing white matter (7); acromesomelic dysplasia 3 (2); ovarian dysfunction (32); ovarian cyst (31); ovarian hyperstimulation syndrome (5); Ovarian Neoplasms (288); Primary Ovarian Failure (49)
Further genes annotated only to more specific terms: 329
Evidence codes: IEA electronic annotation

Associated genes (119):
- erbb4.S (erb-b2 receptor tyrosine kinase 4 S homeolog): marker via orthology, IEA based on ERBB4 (Hsa)
- phb1.S (prohibitin 1 S homeolog): implicated via orthology, IEA based on PHB1 (Hsa)
- amhr2.S (anti-Mullerian hormone receptor type II S homeolog): marker via orthology, IEA based on AMHR2 (Hsa)
- st14.L (suppression of tumorigenicity 14 L homeolog): marker via orthology, IEA based on ST14 (Hsa)
- kit.S (KIT proto-oncogene receptor tyrosine kinase S homeolog): marker via orthology, IEA based on KIT (Hsa)
- hdac2.L (histone deacetylase 2 L homeolog): marker via orthology, IEA based on HDAC2 (Hsa)
- birc5.L (baculoviral IAP repeat containing 5 L homeolog): marker via orthology, IEA based on BIRC5 (Hsa)
- erbb2.S (erb-b2 receptor tyrosine kinase 2 S homeolog): marker via orthology, IEA based on ERBB2 (Hsa)
- pdgfra.S (platelet derived growth factor receptor alpha S homeolog): marker via orthology, IEA based on PDGFRA (Hsa)
- ctnnb1.L (catenin beta 1 L homeolog): marker via orthology, IEA based on CTNNB1 (Hsa)
- srsf1.S (serine/arginine-rich splicing factor 1 S homeolog): marker via orthology, IEA based on SRSF1 (Hsa)
- pdgfrb.S (platelet-derived growth factor receptor, beta polypeptide S homeolog): marker via orthology, IEA based on PDGFRB (Hsa)
- mmp2.S (matrix metallopeptidase 2 S homeolog): implicated via orthology, IEA based on MMP2 (Hsa)
- stat3.L (signal transducer and activator of transcription 3 gene 1 L homeolog): marker via orthology, IEA based on STAT3 (Hsa)
- ctnnb1.S (catenin beta 1 S homeolog): marker via orthology, IEA based on CTNNB1 (Hsa)
- rela.L (RELA proto-oncogene, NF-kB subunit L homeolog): marker via orthology, IEA based on RELA (Hsa)
- dnmt1.L (DNA methyltransferase 1 L homeolog): implicated via orthology, IEA based on DNMT1 (Hsa)
- atp7b.L (ATPase, Cu++ transporting, beta polypeptide L homeolog): marker via orthology, IEA based on ATP7B (Hsa)
- fgf8.S (fibroblast growth factor 8 S homeolog): marker via orthology, IEA based on FGF8 (Hsa)
- lnpep.S (leucyl/cystinyl aminopeptidase S homeolog): marker via orthology, IEA based on LNPEP (Hsa)
- gsk3b.S (glycogen synthase kinase 3 beta S homeolog): marker via orthology, IEA based on GSK3B (Hsa)
- ercc2.L (excision repair cross-complementation group 2 L homeolog): implicated via orthology, IEA based on ERCC2 (Hsa)
- hras.L (HRas proto-oncogene, GTPase L homeolog): marker via orthology, IEA based on HRAS (Hsa)
- xiap.S (X-linked inhibitor of apoptosis S homeolog): implicated via orthology, IEA based on XIAP (Hsa)
- tp63.S (tumor protein p63 S homeolog): implicated via orthology, IEA based on TP63 (Hsa)
- pak1.L (p21 protein (Cdc42/Rac)-activated kinase 1 L homeolog): implicated via orthology, IEA based on PAK1 (Hsa)
- birc5l.S (baculoviral IAP repeat-containing 5 like S homeolog): marker via orthology, IEA based on BIRC5 (Hsa)
- ccne1.L (cyclin E1 L homeolog): marker via orthology, IEA based on CCNE1 (Hsa)
- dnmt1.S (DNA methyltransferase 1 S homeolog): implicated via orthology, IEA based on DNMT1 (Hsa)
- tert.L (telomerase reverse transcriptase L homeolog): marker via orthology, IEA based on TERT (Hsa)
- ptgs2.S (prostaglandin-endoperoxide synthase 2S homeolog): marker via orthology, IEA based on PTGS2 (Hsa)
- cdkn2b.L (cyclin-dependent kinase inhibitor 2B L homeolog): implicated via orthology, IEA based on CDKN2B (Hsa)
- smad7.S (SMAD family member 7 S homeolog): implicated via orthology, IEA based on SMAD7 (Hsa)
- krasl.S (KRAS proto-oncogene, GTPase like S homeolog): implicated via orthology, IEA based on KRAS (Hsa)
- mcph1.L (microcephalin 1 L homeolog): marker via orthology, IEA based on MCPH1 (Hsa)
- smad6.L (SMAD family member 6 L homeolog): implicated via orthology, IEA based on SMAD6 (Hsa)
- cd44.L (CD44 molecule (IN blood group) L homeolog): marker via orthology, IEA based on CD44 (Hsa)
- vegfa.L (vascular endothelial growth factor A L homeolog): implicated via orthology, IEA based on VEGFA (Hsa)
- rela.S (RELA proto-oncogene, NF-kB subunit S homeolog): marker via orthology, IEA based on RELA (Hsa)
- braf.S (B-Raf proto-oncogene, serine/threonine kinase S homeolog): implicated via orthology, IEA based on BRAF (Hsa)
- cdk4.S (cyclin-dependent kinase 4 S homeolog): marker via orthology, IEA based on CDK4 (Hsa)
- st14.S (suppression of tumorigenicity 14 S homeolog): marker via orthology, IEA based on ST14 (Hsa)
- inha.L (inhibin subunit alpha L homeolog): marker via orthology, IEA based on INHA (Hsa)
- mgp.S (matrix Gla protein S homeolog): marker via orthology, IEA based on MGP (Hsa)
- fgfr2.S (fibroblast growth factor receptor 2 S homeolog): marker via orthology, IEA based on FGFR2 (Hsa)
- flt1.L (fms-related tyrosine kinase 1 L homeolog): implicated via orthology, IEA based on FLT1 (Hsa)
- sult1a1.S (sulfotransferase family 1A member 1 S homeolog): implicated via orthology, IEA based on SULT1A1 (Hsa)
- lnpep.L (leucyl/cystinyl aminopeptidase L homeolog): marker via orthology, IEA based on LNPEP (Hsa)
- fgfr2.L (fibroblast growth factor receptor 2 L homeolog): marker via orthology, IEA based on FGFR2 (Hsa)
- birc5l.L (baculoviral IAP repeat-containing 5 like L homeolog): marker via orthology, IEA based on BIRC5 (Hsa)
- cd44.S (CD44 molecule (IN blood group) S homeolog): marker via orthology, IEA based on CD44 (Hsa)
- braf.L (B-Raf proto-oncogene, serine/threonine kinase L homeolog): implicated via orthology, IEA based on BRAF (Hsa)
- ptgs2.L (prostaglandin-endoperoxide synthase 2 L homeolog): marker via orthology, IEA based on PTGS2 (Hsa)
- ctnna1.S (catenin alpha 1 S homeolog): marker via orthology, IEA based on CTNNA1 (Hsa)
- smad6.S (SMAD family member 6 S homeolog): implicated via orthology, IEA based on SMAD6 (Hsa)
- birc5.S (baculoviral IAP repeat containing 5 S homeolog): marker via orthology, IEA based on BIRC5 (Hsa)
- cdh1.L (cadherin 1, type 1 L homeolog): marker via orthology, IEA based on CDH1 (Hsa) | implicated via orthology, IEA based on CDH1 (Hsa)
- amh.S (anti-Mullerian hormone S homeolog): marker via orthology, IEA based on AMH (Hsa)
- hdac1.S (histone deacetylase 1 S homeolog): marker via orthology, IEA based on HDAC1 (Hsa)
- smad6.2.L (SMAD family member 6, gene 2 L homeolog): implicated via orthology, IEA based on SMAD6 (Hsa)
- mgp.L (matrix Gla protein L homeolog): marker via orthology, IEA based on MGP (Hsa)
- phb1.L (prohibitin 1 L homeolog): implicated via orthology, IEA based on PHB1 (Hsa)
- tp63.L (tumor protein p63 L homeolog): implicated via orthology, IEA based on TP63 (Hsa)
- xiap.L (X-linked inhibitor of apoptosis L homeolog): implicated via orthology, IEA based on XIAP (Hsa)
- skp2.L (S-phase kinase-associated protein 2, E3 ubiquitin protein ligase L homeolog): marker via orthology, IEA based on SKP2 (Hsa)
- hdac2.S (histone deacetylase 2 S homeolog): marker via orthology, IEA based on HDAC2 (Hsa)
- fhit.L (fragile histidine triad L homeolog): implicated via orthology, IEA based on FHIT (Hsa)
- krasl.L (KRAS proto-oncogene, GTPase like L homeolog): implicated via orthology, IEA based on KRAS (Hsa)
- kdr.L (kinase insert domain receptor L homeolog): marker via orthology, IEA based on KDR (Hsa)
- fgf8.L (fibroblast growth factor 8 L homeolog): marker via orthology, IEA based on FGF8 (Hsa)
- cdk2.S (cyclin-dependent kinase 2 S homeolog): implicated via orthology, IEA based on CDK2 (Hsa) | marker via orthology, IEA based on CDK2 (Hsa)
- egfr.S (epidermal growth factor receptor S homeolog): marker via orthology, IEA based on EGFR (Hsa)
- flt1.S (fms-related tyrosine kinase 1 S homeolog): implicated via orthology, IEA based on FLT1 (Hsa)
- top2a.L (DNA topoisomerase II alpha L homeolog): marker via orthology, IEA based on TOP2A (Hsa)
- hdac1.L (histone deacetylase 1 L homeolog): marker via orthology, IEA based on HDAC1 (Hsa)
- rb1.S (retinoblastoma 1 S homeolog): marker via orthology, IEA based on RB1 (Hsa) | implicated via orthology, IEA based on RB1 (Hsa)
- chek2.L (checkpoint kinase 2 L homeolog): implicated via orthology, IEA based on CHEK2 (Hsa)
- cdh1.S (cadherin 1, type 1 S homeolog): implicated via orthology, IEA based on CDH1 (Hsa) | marker via orthology, IEA based on CDH1 (Hsa)
- erbb3.L (erb-b2 receptor tyrosine kinase 3 L homeolog): marker via orthology, IEA based on ERBB3 (Hsa)
- amhr2.L (anti-Mullerian hormone receptor type II L homeolog): marker via orthology, IEA based on AMHR2 (Hsa)
- cadm1.S (cell adhesion molecule 1 S homeolog): implicated via orthology, IEA based on CADM1 (Hsa)
- brip1.L (BRCA1 interacting DNA helicase 1 L homeolog): implicated via orthology, IEA based on BRIP1 (Hsa)
- cdkn1a.L (cyclin-dependent kinase inhibitor 1A L homeolog): marker via orthology, IEA based on CDKN1A (Hsa)
- erbb4.L (erb-b2 receptor tyrosine kinase 4 L homeolog): marker via orthology, IEA based on ERBB4 (Hsa)
- fancf.L (FA complementation group F L homeolog): implicated via orthology, IEA based on FANCF (Hsa)
- map2k1.L (mitogen-activated protein kinase kinase 1 L homeolog): implicated via orthology, IEA based on MAP2K1 (Hsa)
- cdk2.L (cyclin-dependent kinase 2 L homeolog): marker via orthology, IEA based on CDK2 (Hsa) | implicated via orthology, IEA based on CDK2 (Hsa)
- lhcgr.S (luteinizing hormone/choriogonadotropin receptor S homeolog): marker via orthology, IEA based on LHCGR (Hsa)
- vegfa.S (vascular endothelial growth factor A S homeolog): implicated via orthology, IEA based on VEGFA (Hsa)
- inha.S (inhibin subunit alpha S homeolog): marker via orthology, IEA based on INHA (Hsa)
- map2k1.S (mitogen-activated protein kinase kinase 1 S homeolog): implicated via orthology, IEA based on MAP2K1 (Hsa)
- egfr.L (epidermal growth factor receptor L homeolog): marker via orthology, IEA based on EGFR (Hsa)
- ctnna1.L (catenin alpha 1 L homeolog): marker via orthology, IEA based on CTNNA1 (Hsa)
- ccnd2.L (cyclin D2 L homeolog): implicated via orthology, IEA based on CCND2 (Hsa)
- ccnd2.S (cyclin D2 S homeolog): implicated via orthology, IEA based on CCND2 (Hsa)
- pak1.S (p21 protein (Cdc42/Rac)-activated kinase 1 S homeolog): implicated via orthology, IEA based on PAK1 (Hsa)
- tp73.L (tumor protein p73 L homeolog): implicated via orthology, IEA based on TP73 (Hsa) | marker via orthology, IEA based on TP73 (Hsa)
- timp3.L (TIMP metallopeptidase inhibitor 3 L homeolog): marker via orthology, IEA based on TIMP3 (Hsa)
- cdkn1a.S (cyclin-dependent kinase inhibitor 1A S homeolog): marker via orthology, IEA based on CDKN1A (Hsa)
- cadm1.L (cell adhesion molecule 1 L homeolog): implicated via orthology, IEA based on CADM1 (Hsa)
- timp3.S (TIMP metallopeptidase inhibitor 3 S homeolog): marker via orthology, IEA based on TIMP3 (Hsa)
- kdr.S (kinase insert domain receptor S homeolog): marker via orthology, IEA based on KDR (Hsa)
- cdkn2b.S (cyclin-dependent kinase inhibitor 2B S homeolog): implicated via orthology, IEA based on CDKN2B (Hsa)
- amh.L (anti-Mullerian hormone L homeolog): marker via orthology, IEA based on AMH (Hsa)
- fhit.S (fragile histidine triad S homeolog): implicated via orthology, IEA based on FHIT (Hsa)
- bcl2.L (B-cell CLL/lymphoma 2 L homeolog): marker via orthology, IEA based on BCL2 (Hsa)
- smad7.L (SMAD family member 7 L homeolog): implicated via orthology, IEA based on SMAD7 (Hsa)
- mcph1.S (microcephalin 1 S homeolog): marker via orthology, IEA based on MCPH1 (Hsa)
- gsk3b.L (glycogen synthase kinase 3 beta L homeolog): marker via orthology, IEA based on GSK3B (Hsa)
- tp73.S (tumor protein p73 S homeolog): implicated via orthology, IEA based on TP73 (Hsa) | marker via orthology, IEA based on TP73 (Hsa)
- msh2.L (mutS homolog 2 L homeolog): marker via orthology, IEA based on MSH2 (Hsa)
- kit.L (KIT proto-oncogene receptor tyrosine kinase L homeolog): marker via orthology, IEA based on KIT (Hsa)
- ccne1.S (cyclin E1 S homeolog): marker via orthology, IEA based on CCNE1 (Hsa)
- pdgfra.L (platelet derived growth factor receptor alpha L homeolog): marker via orthology, IEA based on PDGFRA (Hsa)
- erbb2.L (erb-b2 receptor tyrosine kinase 2 L homeolog): marker via orthology, IEA based on ERBB2 (Hsa)
- bcl2.S (B-cell CLL/lymphoma 2 S homeolog): marker via orthology, IEA based on BCL2 (Hsa)
- atp7b.S (ATPase, Cu++ transporting, beta polypeptide S homeolog): marker via orthology, IEA based on ATP7B (Hsa)
- erbb3.S (erb-b2 receptor tyrosine kinase 3 S homeolog): marker via orthology, IEA based on ERBB3 (Hsa)
- srsf1.L (serine/arginine-rich splicing factor 1 L homeolog): marker via orthology, IEA based on SRSF1 (Hsa)
